Episodic vomiting
Homo sapiens, Human Phenotype Ontology gene annotations

Paroxysmal, recurrent episodes of vomiting.

Identifier: HP:0002572
Parent terms: is a Vomiting

Genes with this phenotype in their diseases (78):
- MT-CO1 (mitochondrially encoded cytochrome c oxidase I): MELAS syndrome (OMIM:540000)
- MT-ATP6 (mitochondrially encoded ATP synthase 6): Mitochondrial DNA-associated Leigh syndrome (ORPHA:255210, frequent)
- APTX (aprataxin): coenzyme Q10 deficiency, primary, 1 (OMIM:607426, 1/1)
- SMPD1 (sphingomyelin phosphodiesterase 1): Infantile neurovisceral acid sphingomyelinase deficiency (ORPHA:77292, occasional)
- MT-CYB (mitochondrially encoded cytochrome b): MELAS syndrome (OMIM:540000)
- ZEB2 (zinc finger E-box binding homeobox 2): Mowat-Wilson syndrome due to monosomy 2q22 (ORPHA:261537, occasional); Mowat-Wilson syndrome due to a ZEB2 point mutation (ORPHA:261552, occasional)
- NAXD (NAD(P)HX dehydratase): NAD(P)HX dehydratase deficiency (OMIM:618321, 1/6)
- SEL1L (SEL1L adaptor subunit of SYVN1 ubiquitin ligase): neurodevelopmental disorder with hypotonia, poor growth, dysmorphic facies, and agammaglobulinemia (OMIM:621068, 1/1)
- MAN2B2 (mannosidase alpha class 2B member 2): Congenital disorder of glycosylation, type 1EE (OMIM:621140, 1/1)
- MT-TS1 (mitochondrially encoded tRNA serine 1 (UCN)): MELAS syndrome (OMIM:540000)
- CPOX (coproporphyrinogen oxidase): Hereditary coproporphyria (ORPHA:79273, frequent)
- MT-TW (mitochondrially encoded tRNA tryptophan): Mitochondrial DNA-associated Leigh syndrome (ORPHA:255210, frequent); MELAS syndrome (OMIM:540000)
- NSD1 (nuclear receptor binding SET domain protein 1): Sotos syndrome (OMIM:117550, 1/1)
- CDK8 (cyclin dependent kinase 8): intellectual developmental disorder with hypotonia and behavioral abnormalities (OMIM:618748, 2/12)
- SHANK3 (SH3 and multiple ankyrin repeat domains 3): Phelan-McDermid syndrome (OMIM:606232, frequent)
- SLC5A6 (solute carrier family 5 member 6): neurodegeneration, infantile-onset, biotin-responsive (OMIM:618973, 1/2)
- ALG11 (ALG11 alpha-1,2-mannosyltransferase): ALG11-CDG (ORPHA:280071, occasional)
- PTPMT1 (protein tyrosine phosphatase mitochondrial 1): neurodevelopmental disorder with ataxia and brain abnormalities (OMIM:621199, 1/4)
- MT-ND1 (mitochondrially encoded NADH dehydrogenase 1): Mitochondrial DNA-associated Leigh syndrome (ORPHA:255210, frequent); MELAS syndrome (OMIM:540000)
- HNRNPK (heterogeneous nuclear ribonucleoprotein K): Neurodevelopmental disorder-craniofacial dysmorphism-cardiac defect-skeletal anomalies syndrome due to a point mutation (ORPHA:453504, occasional); Neurodevelopmental disorder-craniofacial dysmorphism-cardiac defect-skeletal anomalies syndrome due to 9q21.3 microdeletion (ORPHA:352665, occasional)
- MT-TV (mitochondrially encoded tRNA valine): Mitochondrial DNA-associated Leigh syndrome (ORPHA:255210, frequent); MELAS syndrome (OMIM:540000)
- NFIX (nuclear factor I X): 19p13.3 microduplication syndrome (ORPHA:447980, occasional)
- MT-TL1 (mitochondrially encoded tRNA leucine 1 (UUA/G)): Mitochondrial DNA-associated Leigh syndrome (ORPHA:255210, frequent); MELAS syndrome (OMIM:540000)
- PIK3CA (phosphatidylinositol-4,5-bisphosphate 3-kinase catalytic subunit alpha): Familial cerebral cavernous malformation (ORPHA:221061, occasional)
- ADNP (activity dependent neuroprotector homeobox): ADNP-related multiple congenital anomalies - intellectual disability - autism spectrum disorder (OMIM:615873, 1/10)
- SLC25A15 (solute carrier family 25 member 15): Hyperornithinemia-hyperammonemia-homocitrullinuria syndrome (ORPHA:415, frequent); ornithine translocase deficiency (OMIM:238970)
- MT-TL2 (mitochondrially encoded tRNA leucine 2 (CUN)): MELAS syndrome (OMIM:540000)
- GK (glycerol kinase): inborn glycerol kinase deficiency (OMIM:307030)
- TTR (transthyretin): amyloidosis, hereditary systemic 1 (OMIM:105210, 2/4)
- PDCD10 (programmed cell death 10): Familial cerebral cavernous malformation (ORPHA:221061, occasional)
- TOP2B (DNA topoisomerase II beta): B-cell immunodeficiency, distal limb anomalies, and urogenital malformations (OMIM:609296, 1/1)
- MT-ND3 (mitochondrially encoded NADH dehydrogenase 3): Mitochondrial DNA-associated Leigh syndrome (ORPHA:255210, frequent)
- MT-CO3 (mitochondrially encoded cytochrome c oxidase III): MELAS syndrome (OMIM:540000)
- MT-ND5 (mitochondrially encoded NADH dehydrogenase 5): Mitochondrial DNA-associated Leigh syndrome (ORPHA:255210, frequent); MELAS syndrome (OMIM:540000)
- FAH (fumarylacetoacetate hydrolase): tyrosinemia type I (OMIM:276700, 7/18)
- NDC1 (NDC1 transmembrane nucleoporin): neurodevelopmental disorder with achalasia, polyneuropathy, and alacrima (OMIM:621328, 3/3)
- MT-CO2 (mitochondrially encoded cytochrome c oxidase II): MELAS syndrome (OMIM:540000)
- NOTCH2NLC (notch 2 N-terminal like C): neuronal intranuclear inclusion disease (OMIM:603472, 12/57)
- FGF13 (fibroblast growth factor 13): X-Linked Intellectual Developmental Disorder 110 (OMIM:301095, 1/3)
- MT-ND6 (mitochondrially encoded NADH dehydrogenase 6): Mitochondrial DNA-associated Leigh syndrome (ORPHA:255210, frequent); MELAS syndrome (OMIM:540000)
- NLRC4 (NLR family CARD domain containing 4): periodic fever-infantile enterocolitis-autoinflammatory syndrome (OMIM:616050)
- MCCC1 (methylcrotonyl-CoA carboxylase subunit 1): 3-methylcrotonyl-CoA carboxylase 1 deficiency (OMIM:210200, 1/1)
- MT-TK (mitochondrially encoded tRNA lysine): Mitochondrial DNA-associated Leigh syndrome (ORPHA:255210, frequent); MELAS syndrome (OMIM:540000)
- CDC42BPB (CDC42 binding protein kinase beta): Chilton-Okur-Chung neurodevelopmental syndrome (OMIM:619841, 1/14)
- UQCRC2 (ubiquinol-cytochrome c reductase core protein 2): mitochondrial complex III deficiency nuclear type 5 (OMIM:615160, 1/3)
- NDUFS1 (NADH:ubiquinone oxidoreductase core subunit S1): mitochondrial complex I deficiency, nuclear type 5 (OMIM:618226, 1/3)
- RNH1 (ribonuclease/angiogenin inhibitor 1): encephalitis, acute, infection-induced, susceptibility to, 12 (OMIM:620461, 1/2)
- ALDH18A1 (aldehyde dehydrogenase 18 family member A1): ALDH18A1-related de Barsy syndrome (OMIM:219150, 2/2)
- UNC45A (unc-45 myosin chaperone A): osteootohepatoenteric syndrome (OMIM:619377, 1/4)
- MPV17 (mitochondrial inner membrane protein MPV17): mitochondrial DNA depletion syndrome 6 (hepatocerebral type) (OMIM:256810, 6/12)
- ACADVL (acyl-CoA dehydrogenase very long chain): very long chain acyl-CoA dehydrogenase deficiency (OMIM:201475, 3/3)
- NEXMIF (neurite extension and migration factor): X-linked intellectual disability, Cantagrel type (OMIM:300912, 1/2)
- ARG1 (arginase 1): arginase deficiency (OMIM:207800, 1/1)
- MT-ND4 (mitochondrially encoded NADH dehydrogenase 4): Mitochondrial DNA-associated Leigh syndrome (ORPHA:255210, frequent)
- MT-TC (mitochondrially encoded tRNA cysteine): MELAS syndrome (OMIM:540000)
- D2HGDH (D-2-hydroxyglutarate dehydrogenase): D-2-hydroxyglutaric aciduria 1 (OMIM:600721, 1/2)
- MT-TF (mitochondrially encoded tRNA phenylalanine): MELAS syndrome (OMIM:540000)
- GAMT (guanidinoacetate N-methyltransferase): guanidinoacetate methyltransferase deficiency (OMIM:612736, 1/5)
- HS3ST6 (heparan sulfate-glucosamine 3-sulfotransferase 6): angioedema, hereditary, 8 (OMIM:619367)
- CDK13 (cyclin dependent kinase 13): congenital heart defects, dysmorphic facial features, and intellectual developmental disorder (OMIM:617360, 1/7)
- MT-ND2 (mitochondrially encoded NADH dehydrogenase 2): Mitochondrial DNA-associated Leigh syndrome (ORPHA:255210, frequent)
- MT-TH (mitochondrially encoded tRNA histidine): MELAS syndrome (OMIM:540000)
- CA5A (carbonic anhydrase 5A): hyperammonemic encephalopathy due to carbonic anhydrase VA deficiency (OMIM:615751, 1/4)
- SEC61A1 (SEC61 translocon subunit alpha 1): hyperuricemic nephropathy, familial juvenile type 4 (OMIM:617056, 1/1)
- KRIT1 (KRIT1 ankyrin repeat containing): Familial cerebral cavernous malformation (ORPHA:221061, occasional)
- SUOX (sulfite oxidase): isolated sulfite oxidase deficiency (OMIM:272300, 1/1)
- MT-TQ (mitochondrially encoded tRNA glutamine): MELAS syndrome (OMIM:540000)
- MARK2 (microtubule affinity regulating kinase 2): autosomal dominant intellectual developmental disorder 76 (OMIM:621285, 1/27)
- MT-TS2 (mitochondrially encoded tRNA serine 2 (AGU/C)): MELAS syndrome (OMIM:540000)
- COQ2 (coenzyme Q2, polyprenyltransferase): coenzyme Q10 deficiency, primary, 1 (OMIM:607426, 1/1)
- POGZ (pogo transposable element derived with ZNF domain): intellectual disability-microcephaly-strabismus-behavioral abnormalities syndrome (OMIM:616364, 11/19)
- NDUFS7 (NADH:ubiquinone oxidoreductase core subunit S7): mitochondrial complex I deficiency, nuclear type 3 (OMIM:618224, 1/2)
- CCM2 (CCM2 scaffold protein): Familial cerebral cavernous malformation (ORPHA:221061, occasional)
- ALAD (aminolevulinate dehydratase): Porphyria due to ALA dehydratase deficiency (ORPHA:100924, occasional)
- HMGCL (3-hydroxy-3-methylglutaryl-CoA lyase): 3-hydroxy-3-methylglutaric aciduria (ORPHA:20, frequent); 3-hydroxy-3-methylglutaric aciduria (OMIM:246450, 17/34)
- OTC (ornithine transcarbamylase): Ornithine transcarbamylase deficiency (ORPHA:664, occasional)
- LBX1 (ladybird homeobox 1): central hypoventilation syndrome, congenital, 3 (OMIM:619483, 2/2)
- UNC13A (unc-13 homolog A): neurodevelopmental disorder with hypotonia, epilepsy, and absent speech (OMIM:621455, 1/1)
